Organism: Mus musculus
Source: MSigDB 2026.2.Mm, GO biological process

Members (32):
Mtmr2 Cdk5rap3 Uri1 Iqgap1 Epm2a Src Chp2 Mast3 Akap1 Tmem132c Igbp1 Smad3 Bmp2 Tmem225 Mtmr3 Bag4 Adora1 Chp1 Drd2 Inpp5k Ccdc159 Rgn Mtmr1 Arpp19 Rpl5
Chrm5 Ppp2r3c Smg5 Mtmr9 Itga2 Ppp1r42 Ppp1r17

Set: GOBP_REGULATION_OF_DEPHOSPHORYLATION
regulation of dephosphorylation
Exact source: GO:0035303
